Gene list: chr5D
Species: Mus musculus
Database: MSigDB 2026.2.Mm, positional gene sets
Description: Ensembl 102 genes in cytogenetic band chr5D. Note: This mapping was done with Ensembl 102 as Ensembl switched to GRCm39 with Ensembl 103 which does not as yet have cytogenetic band mappings available as of Ensembl 109.
Exact source: Ensembl 102 mouse gene annotation on the GRCm38.p6 reference chromosomes only.

Members (7):
Adgrl3, Gm22974, Gm2199, Gm18452, Gm23429, Mthfr-ps1, Gm25756
